ENDOMETRIAL CARCINOMA
Homo sapiens, Enrichr library Jensen DISEASES Experimental 2025

Set type: genes associated with a disease
Resource: http://diseases.jensenlab.org/

Genes (54):
ADSS1, AKT1, ATXN2, BHLHE41, BMF, CDCA8, CEP170B, CHN2, CPVL, CSMD2, CUX2, CYP19A1, DDX52, DMRTA1, DNALI1, EIF2AK4, EIF3M, EVI2A, EVI2B, GLDN, GNL2, HDDC2, HEY2, HMGB4, HNF1B,
INF2, ITPR2, MEAF6, NCOA7, NF1, OMG, OR10Q1, OR1S1, OR1S2, OR9I1, OR9Q1, OR9Q2, PAPOLG, PHETA1, RAB11FIP4, RARB, RSPO1, SH2B3, SIVA1, SKAP1, SNIP1, SNX11, SOX4, SRP14, SSPN,
TBX3, WT1, ZBTB42, ZSCAN20
